Pathway: organophosphate response pathway
Species: Rattus norvegicus
Database: Rat Genome Database Pathway Ontology annotations
Description: Organophosphates (OPs) represent one of the main classes of pesticides. However, they exert serious adverse effects, primarily affecting the cholinergic nervous system. OPs inhibit acetylcholinesterase, the enzyme that hydrolyzes acetylcholine, a major neurotransmitter in the nervous system and periphery.
Identifier: PW:0001516
Parent terms: is a toxin and toxicant response pathway
Evidence codes: ISO sequence orthology

Genes annotated directly (4):
- Cyp2b3 (cytochrome P450, family 2, subfamily b, polypeptide 3): ISO PMID:22155227
- Alb (albumin): ISO PMID:23261756
- Pon1 (paraoxonase 1): ISO PMID:19433263
- Ache (acetylcholinesterase): ISO PMID:24508992
